Gene list: Metabolism of sphingolipids in ER and Golgi apparatus
Species: Homo sapiens
Database: Harmonizome dataset WikiPathways Pathways 2024
Link: https://www.wikipathways.org/pathways/WP4142.html
Set type: pathway
Association: protein-pathway associations from curated pathways
Measurement: association by literature curation

Genes (21):
KDSR, B4GALNT1, SGPP1, GALNT16, SGPP2, SGMS1, UGCG, CERS3, B4GALT2, B3GALT1, SGMS2, B4GALT1, SPHK1, UGT8, ST6GALNAC3, SPHK2, CERK, GALNT1, B3GALT2, B3GALNT1, SGPL1
